transmembrane receptor protein serine/threonine kinase activity
Homo sapiens, Harmonizome dataset GO Molecular Function Annotations 2015

Combining with a signal and transmitting the signal from one side of the membrane to the other to initiate a change in cell activity by catalysis of the reaction: ATP protein serine = ADP + protein serine phosphate, and ATP + protein threonine = ADP + protein threonine phosphate. (Gene Ontology, GO_0004675)

Link: http://amigo.geneontology.org/amigo/term/GO:0004675
Set type: molecular function

Genes (15):
- ACVR1 (activin A receptor type 1)
- ACVR1B (activin A receptor type 1B)
- ACVR1C (activin A receptor type 1C)
- ACVR2A (activin A receptor type 2A)
- ACVR2B (activin A receptor type 2B)
- ACVRL1 (activin A receptor like type 1)
- AMHR2 (anti-Mullerian hormone receptor type 2)
- BMPR1A (bone morphogenetic protein receptor type 1A)
- BMPR1B (bone morphogenetic protein receptor type 1B)
- BMPR2 (bone morphogenetic protein receptor type 2)
- LTBP1 (latent transforming growth factor beta binding protein 1)
- LTBP4 (latent transforming growth factor beta binding protein 4)
- TGFBR1 (transforming growth factor beta receptor 1)
- TGFBR2 (transforming growth factor beta receptor 2)
- TGFBR3 (transforming growth factor beta receptor 3)
